Organism: Caenorhabditis elegans
Source: Gene Ontology annotations
Aspect: biological process
Evidence codes: IBA biological aspect of ancestor

Genes annotated directly (1):
- T03F6.3 (Glucosamine-6-phosphate deaminase): involved in, IBA

GO term: D-glucosamine catabolic process
The chemical reactions and pathways resulting in the breakdown of glucosamine (2-amino-2-deoxyglucopyranose), an aminodeoxysugar that occurs in combined form in chitin.
Identifier: GO:0006043
Synonyms: chitosamine catabolic process; chitosamine catabolism; glucosamine breakdown; glucosamine catabolic process; glucosamine catabolism; glucosamine degradation
Parent terms: is a D-glucosamine metabolic process; is a glucosamine-containing compound catabolic process
